Organism: Sus scrofa
Source: Gene Ontology annotations
Aspect: biological process
Evidence codes: IEA electronic annotation

Genes annotated directly (3):
- ERCC4 (ERCC excision repair 4, endonuclease catalytic subunit): involved in, IEA
- XRCC1 (X-ray repair cross complementing 1): involved in, IEA
- ERCC1 (ERCC excision repair 1, endonuclease non-catalytic subunit): involved in, IEA

GO term: telomeric DNA-containing double minutes formation
A telomere maintenance process that results in the formation of small fragments of circular extrachromosomal DNA elements which contain telomeric DNA. It is speculated that telomeric DNA-containing double minutes are formed through a recombination event between the telomere and chromosome-internal TTAGGG-like sequences. Telomeric DNA-containing double minutes appear as two closely positioned dots in metaphase.
Identifier: GO:0061819
Synonyms: TDMs formation
Parent terms: is a telomere maintenance via recombination
